# L3MBTL4 (L3MBTL histone methyl-lysine binding protein 4)

Organism: Homo sapiens
Source: ChEA3 tissue library, cervix
Content: genes co-expressed with the factor in samples of this tissue

Co-expressed genes (300):
NACA2, RPS15AP25, RP11-1072N2.2, FMO1, STMND1, SRRM1P3, KRABD1, HSPD1P1, TNFRSF17, AC008753.3, AC007383.6, SCG5, MSNP1, RPL19P21, HRH4, RP11-571F15.3, VENTXP4, AC009302.2, RPL34P6, APOC4-APOC2, RP11-288E14.2, RPS4XP14, RPS15AP24, RP5-988G15.1, RP11-452K12.6,
ZMYND15, RP11-134F2.7, AC096664.1, ZIK1, RHOXF2, F2RL2, ASPHD2, RP11-118H4.1, NDUFB5P1, RPL21P133, AC013429.4, AC010677.5, RPS3AP35, RP11-757G14.3, ASB15, RP11-478H16.1, TRGV8, AC093166.1, ZNF728, AP000343.1, SLC7A13, CTD-2651B20.2, CTD-2370N5.3, ARPC3P2, RP11-112N19.1,
RP11-235D19.2, HLA-DQB1, RPL7AP60, RPS17P13, ZNF723, RPL21P12, RPS23P3, TERF1P1, RPL35AP19, AP000641.1, TERF1P3, RP11-310A13.2, UBA52P3, TERF1P4, HMGB1P29, NRBF2P1, UBE3AP2, RP11-478B9.2, RP11-297B17.2, RP11-696L21.2, CHORDC2P, RP11-51L5.2, RPL17P25, YWHAEP5, RP13-383K5.4,
RP11-288G3.3, RP1-228H13.2, RPL35AP26, RP1-313L4.4, GPR26, FAM120A2P, RP11-32B5.1, RP11-781E19.1, TRAV27, RP11-7G12.1, RP11-701I24.1, RPS3AP4, YWHAZP2, RP11-543B16.1, RPLP1P13, HNRNPCP8, RP5-1107A17.2, RP11-366M4.1, RP11-147K6.1, RP11-864J10.2, RPL21P17, RP11-1109M24.13, RPL7P12, RPL12P17, RPL10L,
GS1-21A4.2, RP11-69M1.3, DLEU7, TLX1, RPL5P5, RP11-395C3.1, RP11-805L22.2, HMGB2P1, RP11-333A23.2, ZNF534, TRIM63, AC093107.7, CYTL1, CENPCP1, RPS8P10, RP11-732A19.1, SCTR, MTATP8P1, RPL7AP58, RP11-302I18.1, NPM1P12, APH1B, RPL8P2, RP11-983G14.3, HSPD1P5,
NPM1P21, RPL13P2, RP11-80I15.1, RPS15AP1, AP1B1P1, RPL19P20, RPL37P23, RP11-311P8.2, RNASE1, MERTK, GABRA1, PON1, FRG2B, GOLGA6L4, COX20P1, AC007365.4, ZNF559-ZNF177, CTD-2248H3.1, SNX29P1, RP11-163E9.2, HMGN2P6, RASSF4, RP11-62E14.2, RPL26P35, RP11-864G5.1,
TEFM, TERF1, ZNF425, RP11-465N4.2, DEGS2, ZNF613, AGBL1, TREX2, ADGRE1, SLC5A12, RP11-613M5.2, FLJ42102, RPS6P16, SLC67A1-AS, RP11-296A18.5, RP11-729L2.2, KRT18P59, NACA4P, RPL30P5, RP11-120J4.1, HNRNPA1P35, RP11-466F5.9, ADAM3A, AL078584.1, CST7,
BTN2A3P, RP11-259F16.3, YWHAZP5, TPM3P7, RP11-1217F2.1, RP11-39C10.1, RPL13AP3, TERF1P5, RPL12P16, THUMPD2, OPRM1, WNK3, AP000568.2, RPS4XP11, RP11-52B19.1, AIRE, AC092798.2, FES, AC074117.13, BAGE2, AC007969.5, CTD-2510F5.6, RPL4P3, TIMM8B, RPL12P14,
RNF111, PROCA1, ACOX3, HLA-DRB5, ZNF117, FCGR1CP, RPL17-C18orf32, CBLN2, RP11-629B11.4, MTCO3P21, IBSP, AC009413.2, RP11-275F13.3, RPS12P2, OOEP, RPL21P65, SHCBP1L, RPL34P31, CABP1, MYL6P1, SULT1E1, AC006335.11, UBE3D, TCHP, RPL7AP11,
RP11-591L14.1, CTB-1048E9.7, RPL17P43, ST3GAL5, SPI1, RPS15P5, AC068657.2, CDC40, RP11-294O2.1, NECAB2, GCSAML, RP5-961K14.2, RPL34P21, TREM2, RPL9P28, CLDN16, SPINK2, RPL5P1, RP11-668G10.2, LILRB4, PPIAL4F, SEPTIN7P7, RP4-641G12.4, ZBTB8OSP2, C16orf86,
MTCO1P24, AC005262.4, RPL6P25, CYP8B1, RP11-832N8.1, PTMAP4, AC073264.10, RPL13AP6, CFAP68, FMO3, RP3-417G15.1, TMEM176B, HSP90AA4P, RP11-157L10.1, C12orf71, RPL7P33, RPL21P129, RP11-336N8.3, ZNF846, RP11-389O22.4, RP11-264F23.1, RP11-460N11.2, RPS10P28, S1PR2, RPS24P6,
HCN1, DPF1, AF224669.3, RPS19P1, CTB-159G17.4, CD37, ADAM29, ZNF486, RP11-382A20.1, RAB7B, DENND1C, RP11-490K7.1, SLC26A8, LPAL2, RP11-146N23.1, RPL21P120, RP11-382N13.1, ZNF441, RPL36AP26, RP11-254G11.1, RP11-325P15.2, CNTD1, RPL3P6, RP11-313P13.4, LAX1
